sodium ion transport
Escherichia coli K-12, Gene Ontology annotations

The directed movement of sodium ions (Na+) into, out of or within a cell, or between cells, by means of some agent such as a transporter or pore.

Identifier: GO:0006814
Synonyms: sodium transport
Parent terms: is a metal ion transport
Child terms with annotated genes: sodium ion transmembrane transport (15)
Aspect: biological process
Evidence codes: IEA electronic annotation

Genes annotated directly: involved in, IEA (11):
- mdtK (multidrug efflux pump MdtK)
- melB (melibiose:H(+)/Na(+)/Li(+) symporter)
- nhaA (Na(+):H(+) antiporter NhaA)
- nhaB (Na(+):H(+) antiporter NhaB)
- putP (proline:Na(+) symporter)
- uidB (glucuronide:H(+) symporter)
- yaaJ (putative transporter YaaJ)
- yagG (putative D-xylonate transporter YagG)
- yicJ (putative xyloside transporter YicJ)
- yihO (putative sulfoquinovose transporter)
- yihP (putative 2,3-dihydroxypropane-1-sulfonate export protein)

Further genes annotated to more specific terms (11):
panF mdtM ybhR yjbB bcr ybhS yjcE ybhF yrbG mdfA chaA
